Organism: Homo sapiens
Source: HGNC gene groups

Members (2):
- MIR147A
- MIR147B

Gene group: MicroRNA MIR147 family (MIR147)
References: PMID:27260617, PMID:25333931.
Identifier: HGNC group 1768
Parent terms: subgroup of MicroRNAs (MIR)
